POU5F2 (POU domain class 5, transcription factor 2)
Homo sapiens, ChEA3 tissue library, prostate

Content: genes co-expressed with the factor in samples of this tissue

Co-expressed genes (300):
SPATA6L, TIGD1, ASPA, NXNL2, B4GALNT2, LHFPL5, HLA-DQA1, EFCAB6, ZNF493, SLFN12L, TEX9, OLA1P3, IGFL4, ERVW-1, TPH2, ZNF333, CTD-2554C21.2, NPAP1, PLEKHA5, NOPCHAP1, MBD5, KLF8, AGO3, EFHC1, ZDHHC15,
ZNF233, INTS6, FGF13, PDE6A, AL023806.1, HELB, ABCA9, ZNF26, SHPRH, RP11-226E21.4, CCDC122, TMC2, DDHD1, ZNF670-ZNF695, CCDC30, REL, ITK, ADAM32, ARHGAP15, CLN5, SHC4, CAPS2, ZFP14, PCDHA4, ZNF37BP,
AKR1B15, CFLAR, KLRD1, DELEC1, CCDC125, N4BP2L2, TCAF2, KIAA0825, SMAD2, POC1B, NOTCH2NLA, FAM241A, GALR1, RP11-455G16.1, ALG11, ABCA6, ALPK1, HOOK3, ZNF280D, RPAP2, FRK, PRDM5, MDM4, MPV17L, INTU,
AMN1, ZNF506, C12orf76, AC073333.1, ODF2L, TBCK, ZNF562, FSIP2, KYNU, ATXN3, TET2, TVP23C, C4BPB, ACOT11, ARID1B, ZNF37A, FAM47E, RP11-453N18.1, ZNF891, LCLAT1, WTIP, ZNF519, CA5B, RP11-9J18.1, CYB5R4,
HTN1, NIBAN3, CPN2, AP3B2, ACSM2A, APOL4, SLC14A2, KIR3DX1, TTC34, ZSCAN30, NEDD4, DYNAP, TTC7B, GADL1, GOLGA2P5, ZNF470, CCDC169, AC024560.3, WDPCP, PAPPA, FAM221A, FCRL5, FBXL2, PRDM7, MYORG,
ADH4, PHC3, ARL17B, NKTR, ZNF224, ANKLE1, DPY19L2P2, BBIP1, LRP2BP, GK5, LRRN3, MTRFR, AC000367.1, RGPD5, SMG1, ZNF814, MAGI2, LRCH3, RP11-646I6.3, HTRA4, THADA, SFT2D2, ZNF667, WHAMMP2, INO80D,
ESRRG, ADGRE2, AC092881.1, INO80C, CACNB4, LINC02898, STK33, TRAPPC3L, MIPOL1, GSG1, CCDC171, SLC1A6, RORA, LRRTM2, KCNV1, PXYLP1, CEP43, REV3L, ZBTB20, PARP8, AL136097.1, AC008072.1, RP11-10O17.1, ICA1L, KLHL6,
RP11-484L7.2, BAZ2B, DIP2C-AS1, ANKRD36, CC2D2A, FBXL20, ZNF445, GYG2P1, CATSPER2, RABGAP1L, ZNF431, EYS, PLA2R1, PTCHD1, CTD-2311M21.2, ATP9B, EFCAB13, KCNE4, ZC3H11D, ZNF587B, ZNF660, PGBD2, ABCA5, NPIPB4, CPLANE1,
CYB5R5, CARD8, ACSM2B, AKAP19, RP11-307A17.2, ABI2, SANBR, SPEF2, ATAD2B, CHP2, LCN15, ZNF200, HTN3, PFN1P2, C8orf34, RP11-308D16.2, PCDHGA8, CDKL5, RP11-749H20.3, ZNF793, LPP, RYR3, WHAMMP3, DRC8, SZT2,
MACROD2, TMEM45A, CARINH, SLC27A5, RP11-124L9.2, ZNF283, DNAH7, CSPG4P12, GLIPR1L2, MYO9A, TESPA1, ZNF347, XAF1, AP4S1, ZNF611, GPR155, NBPF9, CCDC144A, DNAJC10, PPP5D1P, PUS7L, GTF2IRD2, GTF2IP7, FARP1, CECR7,
RP11-437B10.1, DPY19L3, AP002962.1, TYW5, TMEM212, ZNF483, KANSL1L, UNC80, ZNF471, NHLRC2, SLC35A3, CNKSR3, ZNF621, FRA10AC1, HLA-L, GABPB2, HACD4, THAP6, SLC35E3, TOGARAM2, CTC-281F24.3, COA1, TAS2R30, RP11-153M7.3, GPLD1,
NPHP3, PPIP5K2, KATNAL2, FAM227A, CCDC66, ZNF439, KPNA5, SSTR2, SPATA17, UBN2, NTRK3, KIAA1328, ABRAXAS1, PBX1, RP5-1000K24.2, SMG1P1, MACF1, HYKK, ELK4, FMO5, CRYBB2P1, KIAA2012, RP11-15J10.8, GCC2, TSPAN19
